# laminin-411 trimer

Organism: Rattus norvegicus
Source: Gene Ontology annotations
Aspect: cellular component
Evidence codes: IEA electronic annotation; ISO sequence orthology

A laminin complex composed of alpha4, beta1 and gamma1 polypeptide chains.

Genes annotated directly (3):
- Lama4 (laminin subunit alpha 4): part of, IEA
- Lamc1 (laminin subunit gamma 1): part of, IEA
- Lamb1 (laminin subunit beta 1): part of, ISO

Identifier: GO:0043257
Synonyms: laminin-411 complex; laminin-8 complex
Parent terms: is a laminin trimer
